# mRNA m(6)A methyltransferase activity

Organism: Dictyostelium discoideum
Source: Gene Ontology annotations
Aspect: molecular function
Evidence codes: IBA biological aspect of ancestor

Catalysis of the reaction: an adenosine in mRNA + S-adenosyl-L-methionine = an N(6)-methyladenosine in mRNA + H+ + S-adenosyl-L-homocysteine. This activity is the methylation of adenines in mRNA with the consensus sequence RRACH, where R is a purine, and H is C, A, or U.

Genes annotated directly (1):
- DDB_G0275203 (hypothetical protein): enables, IBA

Identifier: GO:0001734
Synonyms: mRNA (N6-adenosine)-methyltransferase activity
Parent terms: is a mRNA methyltransferase activity
